Organism: Rattus norvegicus
Source: miEAA, miRTarBase mature

microRNAs (1):
- rno-miR-1-3p

microRNA set: G6pd
